Organism: Homo sapiens
Source: Harmonizome dataset CTD Gene-Chemical Interactions
Set type: chemical
Association: gene-chemical associations by manual literature curation
Measurement: association by literature curation

Genes (9):
- ABCA8 (ATP binding cassette subfamily A member 8)
- SLC17A3 (solute carrier family 17 member 3)
- SLC22A11 (solute carrier family 22 member 11)
- SLC22A12 (solute carrier family 22 member 12)
- SLC22A2 (solute carrier family 22 member 2)
- SLC22A20P (solute carrier family 22 member 20, pseudogene)
- SLC22A6 (solute carrier family 22 member 6)
- SLC22A7 (solute carrier family 22 member 7)
- SLC22A8 (solute carrier family 22 member 8)

Gene list: p-Aminohippuric Acid
An N-acylglycine that is the 4-amino derivative of hippuric acid; used as a diagnostic agent in the measurement of renal plasma flow. (Chemical Entities of Biological Interest Ontology, CHEBI_104011)
Link: http://ctdbase.org/detail.go?type=chem&acc=D010130
